Organism: Homo sapiens
Source: ChEA3 tissue library, circulatory
Content: genes co-expressed with the factor in samples of this tissue

Co-expressed genes (300):
CREG1, NFKBIZ, CSGALNACT2, MAP3K8, WTAP, ZNF404, AMPD3, GLRX, TNFAIP3, RABGEF1, GEM, CSTA, DNAJC25-GNG10, CCL2, NR3C1, TSC22D1, TNFAIP6, PRSS35, NBPF14, RAB31, PTS, RAB20, IAH1, CEBPB, BPI,
RNF13, CD80, HIVEP2, IL6, TREM1, OSM, IFRD1, IFI30, FYRD1, UMAD1, MSC, TMIGD3, SLC11A2, SERTAD2, FAS, CD86, NRBF2, ZC3H12A, HERPUD1, DORIP1, SOD2, DYNLT3, SDS, RUNX2, PTK2B,
PTPRO, CD72, SUGCT, F3, LAMTOR3, SLCO3A1, VDR, CCL26, AC024060.1, CD14, LGALS3, FAM231D, NCF2, TIPARP, LGMN, ID2, CERKL, PRKAB2, SAT1, SLC31A2, GLIS3, NFE2L2, C1QA, ANKRD49, PIM1,
KMO, EAF2, MS4A4A, SAMD3, TMEM167B, RP11-807C20.2, PLA2G7, TNFRSF9, KLF10, CNST, CYLD, GRAMD2B, ARFGAP3, EML4, GPNMB, AQP9, PNPLA8, CCL7, NKIRAS1, MMP19, CFAP300, TAX1BP1, ELOC, HSPA1L, SNX24,
THEMIS, LRP12, FCER1G, MMP12, TNFAIP8, SIPA1L1, RPL21P38, CTSS, CD1D, CXCL3, DSE, LACTB, RP11-626A5.2, LY86, ENPP7P4, BHLHE40, FAM177A1, TSLP, HCAR3, STAM, IER3, ZNF880, SIT1, ECRG4, SPP1,
OSCAR, RNASET2, GNLY, SLC28A3, CCL18, LCP2, IL2RG, SLC4A10, HS3ST2, CD53, CD300LF, ADAM8, GADD45B, RP11-686D22.10, SLAMF7, SNRPGP14, MTCO2P2, ST18, DUSP10, HMGB1P21, SNX10, MTCYBP4, HES5, POMP, CCL3L3,
AK6, DPYS, CCL3L1, AC011515.2, TRGC2, EVI2B, TRAV6, IGSF6, SMAD7, SLC22A1, NIPA1, PRDM1, SHOC2, ZBTB43, RP11-471J7.1, LILRB4, AZI2, GGTA1P, RUNX1, APOE, TYROBP, GNG2, MPC2, HLA-DRB7, MFSD2A,
CCR5, VCAM1, SH3BGRL, MAP9, ZNF846, CCDC110, SLAMF9, SPTY2D1, SDC2, ATP6AP2, FTLP2, TXNP3, MBP, NCF4, DRC9, HLA-DMA, FTLP8, GORAB, RP11-758G22.1, ZNF567, CA2, TXN, DIPK1A, EMB, G0S2,
RP11-404F10.6, NFKBIA, C5orf46, APBB1IP, VCAN, DNAJB1, UBL3, CSF2, FOLR2, DYRK3, MR1, TRAJ49, DLX5, HPS5, NHS, TIMM8BP2, HIGD1B, CXCL8, HLA-DMB, TRGJ1, TRGJ2, CMAHP, HSPE1P1, SGK1, CCDC152,
RGS10, COL16A1, CXCL2, RP3-468K18.5, CALHM6, UBASH3A, NCOA7, RP11-368J21.3, EGFL6, RP11-65B23.3, CDH16, CCDC82, BAALC, MNDA, RYBP, HDDC2, MMP7, PTGS2, LY96, GPR137B, MRPS10P1, NBPF10, AC079199.2, UST, MTND1P23,
SFRP2, APOC1, S100A3, HLA-DRB1, DNAI2, RP11-134E15.2, PDLIM3, MOGAT1, VNN1, ATP5PF, RP3-369A17.6, CD83, UGCG, RP11-294J22.5, UNCX, CTBS, CCL3, TRIM36, IL2RA, SLC22A15, JAKMIP1, SLAIN2, HCAR2, TMEM138, RP11-3J10.7,
CD58, WAS, BNIP3L, CDC42EP3, DDX59, PLIN2, IRF8, RNASE2, HTR2A, ATP6V1G1, RP11-361A23.2, SELENOM, SPINK1, ALDH1L2, BCL2A1, TMIGD2, RIPK2, NRBF2P3, C1QB, PLAUR, CHMP2B, RNASE6, TUT7, FCGR2B, XCL2

Transcription factor: BHLHE41 (basic helix-loop-helix family member e41)
